# trans-Golgi to periciliary membrane compartment transport

Organism: Homo sapiens
Source: Gene Ontology annotations
Aspect: biological process
Evidence codes: IBA biological aspect of ancestor; IMP mutant phenotype

The directed movement of substances from the trans-Golgi network to the periciliary membrane compartment, the specialized region of the plasma membrane surrounding the base of the cilium including the ciliary pocket, via vesicle-mediated transport.

Genes annotated directly (1):
- CEP19 (centrosomal protein 19): involved in, IMP PMID:28659385; IBA

Identifier: GO:0097712
Parent terms: is a Golgi to plasma membrane transport; part of cilium assembly
